# abnormal mammary gland alveolus morphology

Organism: Mus musculus (genes given as human orthologs)
Source: Harmonizome dataset MPO Gene-Phenotype Associations
Set type: phenotype
Association: gene-phenotype associations from phenotyping studies of knockout mice
Measurement: association by various assays depending on phenotype

any structural anomaly of the sac-like structure of the mammary gland that secretes milk after pregnancy (Mammalian Phenotype Ontology, MP_0009506)

Genes (13):
- LBH (LBH regulator of Wnt signaling pathway)
- AGAP2 (ArfGAP with GTPase domain, ankyrin repeat and PH domain 2)
- ESR2 (estrogen receptor 2)
- FOXB1 (forkhead box B1)
- PGR (progesterone receptor)
- ZNF613 (zinc finger protein 613)
- GJA1 (gap junction protein alpha 1)
- ERBB3 (erb-b2 receptor tyrosine kinase 3)
- CDH3 (cadherin 3)
- LIF (LIF interleukin 6 family cytokine)
- PTPRF (protein tyrosine phosphatase receptor type F)
- CHUK (component of inhibitor of nuclear factor kappa B kinase complex)
- GPAT4 (glycerol-3-phosphate acyltransferase 4)

Link: http://www.informatics.jax.org/searches/Phat.cgi?id=MP:0009506
